tricuspid atresia
Homo sapiens, Alliance of Genome Resources disease annotations

A tricuspid valve disease characterized by a missing or abnormally developed tricuspid heart value at birth.

Identifier: DOID:0080169
Synonyms: Absent Right Atrioventricular Connection; tricuspid atresias; Tricuspid Valve Atresia; tricuspid valve atresias
Parent terms: is a tricuspid valve disease; is a congenital heart disease
Evidence codes: IEA electronic annotation

Associated genes (1):
- ZFPM2 (zinc finger protein, FOG family member 2): implicated via orthology, IEA based on Zfpm2 (Mmu)
